Gene set: heart development (GO:0007507)
Species: Caenorhabditis elegans
Database: WormEnrichr library Coexpression Predicted GO Biological Process 2018
Set type: genes predicted for the term from their co-expression with genes already linked to it

Genes (78):
ags-3 arf-1 asm-1 C33G3.4 C56E6.2 C56G2.4 ceh-13 ceh-20 ceh-27 ceh-30 ceh-32 ceh-37 ceh-48 cfz-2 cnd-1 cpt-6 cst-1 cwn-2 dct-1 dhhc-1 dsh-1 dve-1 efn-2 epg-7 epg-9
eya-1 F47G4.4 fkb-1 flwr-1 fox-1 ftt-2 gei-4 gldi-4 goa-1 his-71 his-72 hmg-1.2 hrpa-2 kal-1 ldb-1 lgg-2 lin-66 lsy-2 mab-20 mab-5 marc-4 mec-8 mig-2 mls-2 mps-2
odr-2 pha-4 plr-1 ppt-1 pros-1 psa-3 R04A9.7 R04B3.2 R07B7.10 rab-14 rabr-1 sdn-1 sfrp-1 sid-5 snx-17 sucl-1 T07A9.12 tbx-2 ubc-3 unc-129 unc-130 unc-6 unc-62 vab-3 vang-1
wht-1 Y105E8B.9 zfp-3
